Organism: Homo sapiens
Source: ChEA3 tissue library, urinary
Content: genes co-expressed with the factor in samples of this tissue

Co-expressed genes (300):
RELB, ARID5A, ACHE, NFKBIE, BCL3, TSPAN4, MAFG, SBNO2, R3HDM4, ZFYVE27, ARFGAP1, PDLIM7, MAP3K14, DAPK3, RBCK1, CRTC2, NAB2, RARA, LCAT, ZYX, STX1A, NLGN2, IL4I1, CSF1, NFKBID,
ZSWIM4, TFE3, LRCH4, MIIP, ARHGAP4, INAFM1, STARD3, ERF, TPRA1, TMEM259, LAG3, WHRN, CLASRP, PLOD3, ZBTB17, PHF1, IRF3, SLC75A1, TNFSF9, CLCF1, PBX4, PPP1R15A, RCE1, ADGRE5, ZNF335,
PPP1R12C, WASH7P, SPACDR, IKBKG, DMPK, RRAD, CDK11A, RASSF1, SMOX, EMP3, RHBDF1, PRKRIP1, ASPHD1, DUSP8, ACD, MICAL1, MAPK11, AGER, KDM6B, AMPD2, USP36, FGFR1, TMEM86B, IER5L, PLEKHA4,
NFATC1, CBARP, DNM1, JUND, PLEKHM2, CARD19, PISD, FHOD1, LMF2, DLG4, ARHGEF1, FAM156B, ICAM1, ADAMTS10, CDC37, AUP1, HKDC1, RELA, GMEB2, MUS81, ASXL1, GPR3, BMP1, TAMALIN, RELT,
TRIP10, CALR, P3H3, DCAF15, PPP1R18, RFX1, FADS3, YJU2B, CLIP2, RP4-669L17.8, MEF2D, LTBP4, CDK9, SSBP4, CNTROB, ZNF692, AC093838.4, SLC25A37, EBI3, PER1, SLC26A10P, ROBO3, LIF, AP5Z1, NPEPL1,
STX4, ZMIZ2, NAT9, CCN1, KLF16, CNTNAP1, DRAP1, IZUMO4, ATG4B, TRAF1, MEIS3, HDAC10, UCKL1, REXO1, SAP25, LEMD2, MEF2B, AKAP17A, BCAR1, NCKAP5L, MGAT4B, NECTIN2, DEDD2, LENG8, FPGS,
CXCR5, TAFAZZIN, TESK1, CEBPB, HGS, JOSD1, SPSB3, MNMIP1, CSNK1G2, TYK2, SLC4A3, TRIM46, GRIK5, CBX8, LL0XNC01-240C2.1, ZNF579, XAB2, HOMER3, EGFL8, GNB3, THOC6, PLEKHG2, PLK3, SRF, GRAMD1A,
JMJD6, CSF2, RTN4R, ENTPD6, ITGA3, B4GALNT4, LIMD2, TMEM132A, TMEM44, TRAF4, TRMT1, CENPT, ULK1, WFDC3, TNIP2, MAPKAPK2, UBALD1, RALY, TSPYL2, DXO, PNKP, PCBP4, TPD52L2, HM13, ARPC1B,
MAPK8IP3, SNAPC2, OGFR, CDK11B, TRIP6, RP11-274B21.3, GDI1, CD70, AGRN, MAP2K3, MAP2K7, RHOT2, FGF17, SEZ6L2, TRAPPC14, SLC16A3, RP13-608F4.5, SAP30BP, CNN2, INPPL1, CCDC102A, CEACAM19, SH3BP5L, NCS1, SCX,
DDIT3, FAM193B, AC005776.1, PHETA1, HSF1, PRKCSH, LMNA, RIN1, ADM5, SH2D5, SCNN1D, MAFK, UBC, LZTS2, GS1-393G12.13, ZDHHC7, C11orf68, EFHD2, ADCK5, HSPA5, FO538757.1, RRBP1, MAN1B1, NXF1, USP20,
SDF4, CNPY3, SEMA4C, HIC1, AJUBA, TNFRSF18, SIN3B, CD40, LRRN4, SPHK1, GGT7, C1orf159, GDNF, TRIM3, SYNGAP1, TLE1, RHBDF2, PIM1, SLC25A22, WASH2P, NFIL3, AL513523.1, AL513523.2, SIRT6, MTSS2,
LRRC4B, WASH3P, PIK3CD, SPACA6, SIPA1, MARK2P5, DAGLB, EML3, SLC43A3, SPEG, BCL2L1, PSME2, IRF7, SNX8, PLEKHG4, PVR, INF2, CD276, FKBP10, TBC1D25, SLCO4A1, FHIP2B, GNB2, OTUD5, SCARF2

Transcription factor: NFKB2 (nuclear factor kappa B subunit 2)
